Organism: Homo sapiens
Source: ChIP-Atlas target genes
Method: ChIP-seq peaks within 1 kb of the transcription start site, averaged over public experiments; at most 1,000 genes are listed

Genes ranked by mean peak score (1000):
DHX8, ATP5MC2, COL1A1, EPHB3, ACBD4, KCNH1, GPRC5B, COMTD1, CATSPERG, AHCY, HNRNPUL1, PRND, STK17A, WDR18, PAFAH2, CNNM2, NOB1, PSMC4, COXFA4L3, PTPRE, AHCYL1, DENR, PPARD, SUDS3, PDZD9,
SNX18, CDC73, FABP6, EHD2, POU2F2, ABR, RAPGEF1, FMNL3, ANKRD36B, MGAT5B, CCR7, GNAI2, DIAPH1, FES, EIF3F, MLF2, NME1-NME2, NME1, FEM1A, SCRN2, SCNN1G, ASB6, SOCS3, CCDC83, LPIN3,
UPK2, WDR38, ARHGAP22, RASD1, FITM2, CCDC124, STAT6, SLC36A1, CD8A, B9D1, STAG1, TMC7, AP5S1, NOG, HSD3B7, LINGO1, PXN, RAD51D, PPP1R3B, FBXO34, RFX7, CDK5RAP3, MAML2, ATMIN, PLEKHG2,
LSM11, SLC2A4, ATG16L1, CEACAM1, NES, TNFRSF21, C20orf203, SNRPE, TRAPPC3, DIP2B, DRD1, XXYLT1, KATNBL1, MYO7A, ARRDC2, NDUFA6, ADCK5, CIMIP5, CHD1L, DAPK2, STEAP1, LPCAT4, HSD17B14, INSL6, FAM50B,
TDRD7, NFAM1, CDC42EP2, C1S, NSG2, ARHGEF17, LMTK2, MRPL38, STIM1, PRKAB2, TAP2, ADRA1D, ESR2, TNFAIP3, RAB27A, VPS37D, XTBD1, CDC25B, TMCC2, CENPB, MAP2, RHOF, TCAF2, NBN, SIK2,
SMIM5, RAD52, SPOCK1, ANKRD2, KAT5, MRO, DPEP2, TOR2A, THBS3, SLC9A7, ABCA3, BASP1, NR6A1, NFKB2, IFT38, DAB1, SARS2, MRPS12, DACT3, OMA1, RILP, METTL5, DUSP13B, KIRREL1, NFE2L2,
HOXC5, GRAMD1C, DMTN, TNNI2, KMT2B, ODAD1, ASNSD1, ASDURF, GPR142, TSPAN18, SPATA20, SLC12A9, RPL26, ITGB5, DUSP23, NPPC, MAFA, OLFM1, CDK9, PITPNM1, ASCL5, CARMIL1, C1R, MTERF1, WNT2B,
ALG10B, ZNF3, ANKRD39, RPEL1, RERG, SPOCD1, CCDC85A, EEF2K, KCNA2, STK10, RNF43, POLR3E, POLR3B, LGI4, EFNB1, CLDN1, EGR2, KCTD14, PTK6, RHOU, ANKRD36, TCTN3, CST9, SLC9A4, TCF7L2,
TMEM170A, PCDH1, NOL11, JADE1, NRTN, GSE1, HNRNPLL, C19orf12, VPS36, AHCYL2, RGPD5, MAPK14, RGPD8, ARRB2, RET, GTF2H2C_2, XYLB, GTF2H2C, ZNRF1, GRIK4, KCNIP2, CLTB, POP7, TXNRD1, MOB3B,
RAI1, FLVCR2, DTX4, CEMIP, NTRK1, PIGV, C12orf57, PFKFB3, MEGF8, TTC31, CCDC142, SPTB, NDUFAF6, C1QBP, TLCD1, LRRC37A3, FAAP20, ALKBH2, CNEP1R1, EPHB1, ADRM1, SLC60A2, SRGAP1, CCDC177, NFILZ,
AGO2, CDH23, LINC02907, ASMTL, PDIA6, ADRA2B, YARS2, DLX2, DTWD2, SHOC1, MRPL17, AP4E1, TSHR, PDE2A, DDX18, PSMD3, PDRG1, SORCS2, ATAD2B, THBS1, ACSS2, RGS9, CHMP7, HINT3, RNF224,
ACHE, CARMIL2, SEMA3B, MAFB, GET1, TRABD2B, BAMBI, KIFC1, SYT17, NYAP1, HOXB5, SOCS1, PLK2, GRM4, RASGRP1, NUDT17, SAXO1, RRAGA, GPR108, ABT1, TSEN54, CASKIN2, SH3RF3, CCDC71L, APBA1,
EPB41L4B, SELENOM, AKAP12, GINS4, ZNF354A, ALAD, OXTR, MED23, ALG10, MYCL, EIF3C, TPBGL, SVIL, REPS1, RGPD6, BCL2L1, KRT8, PMP22, SMAGP, EP400, GAS7, SLC4A8, TMEM92, RBIS, EPHA4,
NAPA, GRK5, TIPARP, ATL1, RTN4RL1, MAP4K5, AOC2, VTA1, NMBR, IGSF11, SPG11, TGM2, ELF5, MAN2C1, TSLIG3C, SNX10, INTS7, DTL, CBLL1, IL18R1, TRIP10, RPGR, C6orf89, CDK6, NUTM1,
NOP10, ERLIN2, ARMC12, DAGLA, TTC21B, ZNF341, LTBP1, OXCT1, CPNE5, TPM1, STUM, CENPS-CORT, CENPS, PINK1, C1RL, ADRA1B, EFHD1, INSRR, RAB8A, WDR41, HIC1, IGSF10, HCN3, ABCC5, PRAC2,
AP5B1, SGPL1, MTFR1, TP53I3, PSMD6, BAIAP2L1, B3GAT2, PPP2CB, PLCB1, PPP1R14A, PHLPP1, APOA5, CA2, ITGA10, HAS2, CDH24, ABLIM3, MYO1D, EPC1, TMEM179B, SF3A3, ARK2N, PLXNA2, VPS18, CREM,
SAMD4B, FGF1, MYO18A, RBM17, CCDC144A, APOB, PRICKLE4, FRS3, MOK, EID2B, VEGFA, ELMO1, PDS5B, ASAP2, ELF3, RAB5IF, RIMKLB, TAP1, PSMB9, TIMM44, FLRT3, CD300LG, LGR6, FAM167A, GH1,
NDUFB6, NUDT8, HSPA2, MED11, SPR, CATIP, DPYSL3, TMEM95, ARL8B, ANKRD53, LIMK2, ANTXR1, SLC35B1, ANKRD31, STAM2, SYNM, TEDC1, SSBP2, DHRS13, PRICKLE1, RHOT2, TFAP2C, ZSWIM7, RBM4B, CHD9,
KIF26A, CLPB, SOCS2, NHLRC1, NKAIN2, NABP2, TMTC2, UCHL3, COMMD6, OSBP2, USH1G, OTOP2, SSBP1, CRYM, TPD52L1, STARD10, HEY1, NRN1L, MC5R, COIL, NEDD4L, PCNA, CDS2, GLTP, RRBP1,
FGF8, FIS1, STYK1, PRPF18, GMIP, NPR1, HROB, HNRNPH1, RHOC, H2AZ2, ADRA2A, GASK1B, RUFY4, DYRK3, MET, RWDD3, TIMM22, MTA3, CDKL4, SCAP, CIB2, KLHDC8B, MED4, PMPCB, SRD5A3,
SLC14A2, SH3GL1, RNF215, UBE2L6, GLIPR1L1, INKA1, HS1BP3, CHCT1, CLUL1, INTS15, PRDM8, NSFL1C, TIPE2, ZNF843, STK32B, SLC14A1, CPNE4, TMEM106C, ATP1B3, PIGO, DCLRE1B, AP4B1, UTP3, UBA1, GAA,
SLC25A51, INSYN2B, NRXN2, LMO1, SCAND1, MATN2, NPDC1, PPP6R2, IGFBP3, RND3, SLC33A2, PRMT3, WRAP53, TP53, SDCBP2, UBE4B, AGFG1, PPCDC, CTHRC1, BCL6B, CAV1, DSEL, GSTA4, NUDT4B, JRK,
P4HA1, NHEJ1, GTF2H2, C1orf115, FAM220A, EXOG, CCDC149, SCAI, CILK1, TMEM51, PDGFRA, ARTN, IRF9, COL27A1, AP3M2, DSCAML1, ELK4, TAGAP, MYCN, SLC16A3, SMIM29, ABHD14B, ABHD14A-ACY1, ABHD14A, ZNF25,
DGAT1, SRXN1, DMKN, NFKBIL1, ATP6V1G2, MIEN1, XKR9, LACTB2, METAP1, GSTO2, CBFA2T3, BMP1, CALB2, WNK1, GDPD5, ADORA2A, SMCO4, SDC1, ZNF34, DLK2, SACK1D, ZFAND4, TM7SF3, NXPH3, TAFA3,
IL6, CEBPD, HAX1, CCDC175, GFM1, GOLT1A, GRIN2A, ELN, CFAP276, VEZT, FGD6, SERPINE2, CEP135, PRIM2, SF3A2, PLEKHJ1, TTC39A, PIGC, LYST, PCNX1, ZNF114, RRS1, ZBBX, AJUBA, RPL10A,
RAB13, RGS4, MARCHF7, MED13, TRAPPC5, GNPTAB, FXN, NBPF19, VSIR, RND2, ADPRS, PPM1J, FUCA1, NBPF14, DKK1, BCAS4, R3HCC1, PDK2, TAF1C, RNF7, DEPTOR, TTL, GPN3, FAM216A, RRP9,
PARP3, PPM1F, CEMIP2, RPP25L, AQP7, SLC29A3, RHOG, CDC42EP4, SCAF11, ZZZ3, ESAM, BUB1B-PAK6, SGK1, RAMP1, KHK, DOP1A, CXorf58, GPR160, RRP1, OLFML3, PINX1, SNAPC5, DIPK1A, LRIG2, TCF7L1,
MARCHF2, DNMBP, SUFU, DNM2, NECAP2, TEX55, CPED1, TGFB1, SLC39A13, FDXACB1, CFAP68, GNAI1, CACYBP, C1QTNF6, ELL2, MND1, RBBP5, KCNE1, PLXNB3, ZNF593, C1orf232, B4GALT4, NEMF, FBXL19, LRRC71,
UBE2Q1, RCC1, HAO2, FGF18, MUCL1, VARS1, KCNJ6, TMEM184A, TRIB1, CACNB3, ASNS, MTRNR2L2, BPTF, HPCAL1, MB, LY6G5C, LTBP2, NOC3L, ALPL, PTPRU, OPN5, TPR, ODR4, NRG1, F2R,
LPGAT1, MRPL34, TREX1, CYREN, CEP120, ST8SIA1, RAC3, INKA2, DDX20, SRCIN1, ACTR1A, ARFGAP2, TAS1R1, NOL9, RSAD1, ITGA4, GCLM, B4GALNT1, NDUFB10, GALNT4, WDR73, TMEM267, ATP2C1, SYS1, RARS1,
SNAI1, ISCU, KCNIP3, HRH1, MYO15B, CPNE7, SELL, CSMD3, INPP5K, CYP19A1, MAP3K5, SEPTIN5, ATP7A, TACR1, WNT9A, FXYD3, HTR1D, CITED4, TMPRSS7, SFMBT2, LYRM9, HTR1A, ZFTA, KIF1B, DENND4B,
SEMA5B, ERBB3, EPHB6, TGFB3, IVNS1ABP, BEND3, PTDSS2, MAPKAPK3, SLC39A8, IL20, FOXD2, LPCAT3, B3GLCT, KCTD18, POLQ, SENP3, TMEM65, COL22A1, TRIM5, OLFM2, TNFRSF10D, ROR1, DECR1, THRA, MISO1,
GATAD1, REEP5, TOR1AIP2, SPECC1, RAB32, USO1, KMO, QPCTL, STEAP1B, RNF150, CLU, ZBTB20, SRP9, CAPN2, MRPL39, KANSL1, ANKRD44, CHPF, AP2A2, BTBD18, INTS1, LRP5L, ELOVL2, PRSS35, GOSR1,
THEM6, MTRNR2L8, CEP70, NPC1, MEGF10, AIPL1, ZNF219, DDAH2, HEXIM1, COG2, POMK, NPR3, PRSS48, CRELD1, ADISSP, CA11, GIMD1, HOXA3, DDX47, CBLN2, RGMA, AGBL3, MAP2K1, MYOF, GAD1,
PPHLN1, RPL27, TFEB, SCN3A, MXI1, CEBPB, ANKRD6, DST, FLT3LG, ADAMTS17, PPIP5K1, PPFIBP2, CYC1, NIPSNAP2, EML3, HAUS7, PSD3, TPGS1, PPIL4, KCTD6, GRPR, GAREM1, ROM1, BIRC2, PSMC3IP,
JAG1, NLE1, EFNA4, TONSL, CDH12, SMPD4, MZT2B, CBL, PLEKHG5, SP7, GLTPD2, POLR2J2, CCDC110, ATN1, CPVL, PYGO2, LOC101928120, ITGA9, MYH7B, GSS, DNAJC22, PCBD2, CC2D2A, ZNHIT2, PHLDA1,
PLK3, WWOX, STAG2, ARG2, MICB, SLC30A5, STAU2, MICA, SLC18B1, MYL5, ATP5ME, CCDC59, TMBIM1, PVRIG, NBPF10, C3orf49, DCXR, MTMR4, MRPS34, EME2, DIRAS2, SLC2A8, PDE5A, KIAA0319, DHRS7,
RGS10, SDK1, CCDC88C, MYO1B, GLIPR1L2, UQCRC1, PCDHAC1, ADAMTSL2, EHD1, EID2, DENND6B, SPATA6L, PLPP6, SLC35F3, ADORA2B, CHRNE, TMEM82, CYRIB, ZNF865, GDPD3, PRKCG, USF2, FRMD3, NR3C1, SULF2,
ASTL, PIEZO1, USB1, TSSC4, KPTN, NUP205, ZNF319, GDF5, GALK1, SPAG1, NT5C, NOXA1, CAB39, BNIP1, CPNE8, NCBP2L, ARPC3, EOMES, CABP1, RPL18A, SMARCC2, RPRM, POU2F1, APBB2, NPY1R,
DNMT3A, ZBTB45, PPIF, NCEH1, EIF4E3, MED13L, ERMN, IL17RD, COL1A2, GNAS, SEPTIN9, HECTD1, ZNF778, SPNS1, COMMD2, MARVELD2, CDC20B, SPEF2, INPP4B, PPT2, TMEM80, DEAF1, EDAR, BCO2, ADAM15

Factor: SMC3 (structural maintenance of chromosomes 3)
